GO term: cobalt ion binding
Species: Pseudomonas aeruginosa PAO1
Database: Gene Ontology annotations
Description: Binding to a cobalt ion (Co2+).
Identifier: GO:0050897
Synonyms: Co ion binding; cobalt binding
Parent terms: is a transition metal ion binding
Aspect: molecular function
Evidence codes: IBA biological aspect of ancestor; IEA electronic annotation

Genes annotated directly (3):
- dapE (succinyl-diaminopimelate desuccinylase): enables, IEA
- PA1873 (hypothetical protein): enables, IBA
- pdxA (4-hydroxythreonine-4-phosphate dehydrogenase): enables, IEA
